Organism: Homo sapiens
Source: DisGeNET, all sources
Class: Mental or Behavioral Dysfunction

Score 0.1 to 0.3 (16):
FOXG1 ANK3 HTT MECP2 CDKL5 CDK13 NRXN1 GABBR2 CERT1 DHX30 CNTNAP2 KIF15 SHROOM4 EHMT1 SHANK3 PGAP3

Score below 0.1, mostly text-mined (8):
DRD2 DRD3 DRD5 KCNB1 MEIS2 STXBP1 TCF4 IQSEC2

Disease: Bruxism
UMLS: C0006325
